GO term: protein processing
Species: Danio rerio
Database: Gene Ontology annotations
Description: Any protein maturation process achieved by the cleavage of a peptide bond or bonds within a protein. Protein maturation is the process leading to the attainment of the full functional capacity of a protein.
Identifier: GO:0016485
Synonyms: protein maturation by peptide bond cleavage; protein maturation by peptide bond hydrolysis
Parent terms: is a proteolysis; is a protein maturation
Child terms with annotated genes: protein autoprocessing (8); protein splicing (2); zymogen activation (3); mitochondrial protein processing (6); CAAX-box protein processing (2); signaling receptor ligand precursor processing (3)
Aspect: biological process
Evidence codes: IBA biological aspect of ancestor; IDA direct assay; IEA electronic annotation; IGI genetic interaction; ISS sequence or structural similarity

Genes annotated directly (11):
- actmap (actin maturation protease): involved in, ISS
- adamts14 (ADAM metallopeptidase with thrombospondin type 1 motif, 14): acts upstream of or within, IGI with ZFIN:ZDB-GENO-220202-5 (has input vegfc) PMID:32483144
- adamts3 (ADAM metallopeptidase with thrombospondin type 1 motif, 3): acts upstream of or within, IGI with ZFIN:ZDB-GENO-220128-4 (has input vegfc) PMID:32483144
- aph1b (aph-1B gamma-secretase subunit): involved in, IEA; IBA
- ddi2 (DNA-damage inducible protein 2): involved in, ISS PMID:27528193; ISS PMID:27676298
- lonp2 (lon peptidase 2, peroxisomal): involved in, IBA; IEA
- metap1 (methionyl aminopeptidase 1): involved in, ISS
- psen1 (presenilin 1): involved in, IEA; ISS; IBA
- psen2 (presenilin 2): involved in, IEA; IBA
- st14a (ST14 transmembrane serine protease matriptase a): involved in, IDA (has input f2rl1.2) PMID:29301867
- tysnd1 (trypsin like peroxisomal matrix peptidase 1): involved in, IEA

Genes annotated directly: involved in, IBA (17):
bace2, tmprss13b, parla, atg4b, atg4da, zgc:100868, bmp1b, tmprss3a, tmprss4a, mmel1, phex, cpdb, tll1, f7l, tmprss13a, pcsk7, st14

Shown not to apply (2):
- aebp1a (AE binding protein 1a): involved in, IBA
- aebp1b (AE binding protein 1b): involved in, IBA

Further genes annotated to more specific terms (20):
- ace (angiotensin I converting enzyme (peptidyl-dipeptidase A) 1)
- afg3l1 (AFG3-like AAA ATPase 1)
- atp23 (ATP23 metallopeptidase and ATP synthase assembly factor homolog)
- enpep (glutamyl aminopeptidase)
- ihhb (Indian hedgehog signaling molecule b)
- myrf (myelin regulatory factor)
- myrfl (myelin regulatory factor like)
- oma1 (OMA1 zinc metallopeptidase)
- pcsk1nl (proprotein convertase subtilisin/kexin type 1 inhibitor, like)
- pisd (phosphatidylserine decarboxylase)
- plat (plasminogen activator, tissue)
- rce1a (Ras converting CAAX endopeptidase 1a)
- rce1b (Ras converting CAAX endopeptidase 1b)
- shha (sonic hedgehog signaling molecule a)
- shhb (sonic hedgehog signaling molecule b)
- spg7 (SPG7 matrix AAA peptidase subunit, paraplegin)
- sprtn (SprT-like N-terminal domain)
- tmprss9 (transmembrane serine protease 9)
- yme1l1a (YME1-like 1a)
- yme1l1b (YME1-like 1b)
